OTOFACIAL NEURODEVELOPMENTAL SYNDROME
Rattus norvegicus, Rat Genome Database disease ontology annotations

This disease is an autosomal recessive disorder characterized by global developmental delay, behavioral abnormalities, and variable facial asymmetry with outer and inner ear malformations and hearing impairment.

Identifier: DOID:9009059
Synonyms: OFNS
Parent terms: is a auditory system disease; is a Neurodevelopmental Disorders; is a Craniofacial Abnormalities
Evidence codes: ISO sequence orthology

Genes annotated directly (1):
- Zscan10 (zinc finger and SCAN domain containing 10): ISO from OMIM; ISO from ClinVar PMID:25741868
